# GO0007568 aging

Organism: Rattus norvegicus
Source: miEAA, miRWalk GO mature

microRNAs (39):
- rno-miR-494-3p
- rno-miR-30b-5p
- rno-let-7b-5p
- rno-miR-21-5p
- rno-miR-30d-5p
- rno-miR-16-5p
- rno-miR-18a-5p
- rno-miR-30a-5p
- rno-miR-30c-5p
- rno-miR-29b-3p
- rno-miR-92a-3p
- rno-miR-27b-3p
- rno-miR-25-3p
- rno-miR-124-3p
- rno-miR-15b-5p
- rno-miR-338-3p
- rno-miR-382-5p
- rno-miR-290
- rno-let-7d-3p
- rno-let-7c-5p
- rno-miR-30e-5p
- rno-let-7b
- rno-miR-132-3p
- rno-miR-223-3p
- rno-miR-185-5p
- rno-miR-664-3p
- rno-miR-320-3p
- rno-miR-125a-5p
- rno-miR-129-5p
- rno-miR-92b-3p
- rno-let-7i-5p
- rno-miR-292-5p
- rno-miR-138-5p
- rno-let-7i
- rno-let-7a-5p
- rno-miR-145-5p
- rno-miR-27a-3p
- rno-miR-1-3p
- rno-miR-133a-3p
